# arginyl-tRNA--protein transferase activity

Organism: Homo sapiens
Source: Gene Ontology annotations
Aspect: molecular function
Evidence codes: IBA biological aspect of ancestor; IDA direct assay; IEA electronic annotation; TAS traceable author statement

Catalysis of the reaction: an N-terminal L-alpha-aminoacyl-[protein] + L-arginyl-tRNA(Arg) = H+ + N-terminal L-arginyl-L-amino acid-[protein] + tRNA(Arg).

Genes annotated directly (1):
- ATE1 (arginyltransferase 1): enables, IDA PMID:34893540; TAS PMID:9858543; IEA; IBA

Identifier: GO:0004057
Synonyms: arginyl-tRNA protein transferase activity
Parent terms: is a aminoacyltransferase activity; is a catalytic activity, acting on a protein; is a catalytic activity, acting on a tRNA
